Organism: Rattus norvegicus
Source: miEAA, GO Annotations indirect mature

microRNAs (1):
- rno-miR-378a-3p

microRNA set: vesicle transport along actin filament (GO:0030050)
